Organism: Homo sapiens
Source: miEAA, miRTarBase mature

microRNAs (5):
- hsa-miR-335-5p
- hsa-miR-3148
- hsa-miR-548c-3p
- hsa-miR-4668-3p
- hsa-miR-651-3p

microRNA set: GALNT5
